Organism: Homo sapiens
Source: Harmonizome dataset Allen Brain Atlas Adult Human Brain Tissue Gene Expression Profiles
Set type: tissue
Association: gene-tissue associations by differential expression of gene across tissues
Measurement: gene expression by microarray

High expression (60):
AHSG, TDO2, DTL, GAS2L3, HBE1, ANXA1, CLDN4, KRT1, SP8, CCN2, C5orf34, KLK5, PPP1R14C, BTBD10, RGL1, GYPB, SH2D1B, CRYGN, GJD2, ANKRD30B, LYZL4, HBZ, LRRC2, LINC01140, DCSTAMP,
RS1, HGD, AKAP8, GNMT, LDHA, MAP2K1, LOC389332, SEC16B, ARHGEF28, EIF4A1P4, IQCF3, RB1CC1, ATP5MC1P5, STEAP1, BHMT, CALHM2, YARS2, FETUB, ETF1, NIP7, ARL4D, NTNG2, BAIAP2L2, DNAJC2, TMED9,
KRT5, ACTN3, PSMA5, LINC02880, FAM24A, CENPF, KRTAP26-1, LAIR2, PRAP1, PRPH2

Low expression (177):
ADIG, BLTP3A, FBXO24, GLB1L2, LILRB5, LOC401480, ARHGAP30, FAM3D, LCN9, NBR2, DHTKD1, CYP27C1, OR13C8, BIRC7, RFPL4A, TMEM201, ZNF252P-AS1, HSPB9, TXLNGY, TBCEL, BTBD17, PRDM13, ZNF16, SH3BP2, SOX15,
F2RL3, CLDN9, CCL17, ZNF718, PRRG2, SPATA31E1, TAS2R43, FOXE3, PITX2, GSDMD, MMP25, PLD4, DKFZP434A062, PPP1R27, MINPP1, ZNF791, RBPJL, METRN, CYP4B1, IL17RA, RTP2, RNF207, GHRL, GNLY, FPGT,
SIAH1, PHKA2, OR8G2P, SHOX, FOXN3-AS1, PRRG4, PRSS47P, ACE2, PHF12, SLC25A2, FUBP3, ZNF572, SPATA6L, HTR6, SIGLEC7, HLA-G, PSKH2, SLC11A1, LOC730183, PCDHGB7, CYP26C1, ADPRH, NHSL2, HDHD5-AS1, CIROZ,
LINC00310, TAS2R20, PRICKLE3, C16orf90, OR4X1, MTA2, SYCE3, ASB10, PGBDF, NAPSA, ETV2, METAP1D, ZBTB42, TRIM61, GPRC5D, ANO9, PDE6G, DNAAF3, ARIH2OS, MAGEC2, LILRA3, TICAM2, VMO1, CIBAR2, RFX2,
FBXO30, PCDHGB8P, CIDEB, SEMA4G, PHKG1, NAPSB, SCP2D1-AS1, SERPINB9P1, PLEKHA8P1, HOXA11, TPTEP1, ZNF555, UFSP1, EYA3, ITGAD, LENG9, EBF4, TRPM5, C1QTNF8, ZNF30, KCNE5, LCE4A, ZNF213, PKP1, PCDHGB2,
PIAS3, SLC13A2, TAF5L, PCDHB19P, APOBEC3D, C16orf54, DCTN4, GPR146, MIP, HIPK3, RNF187, SRD5A2, PCDHGA3, WAS, CACTIN, LOC284912, CEP85L, LEMD2, GJA9, JAK1, OR4F21, MUSK, WDR75, HESX1, ZNF333,
PNP, ALDH3B2, MCM5, WDR90, SUPT20H, RIBC1, KRTAP5-4, FXYD1, ZFP3, COL8A2, DNAI1, DNM1P46, GZMB, RBMY1A1, C11orf21, EIF3B, GATA1, LINC00115, CEBPE, PLCD1, AHCYL1, LIN9, SH2B2, OR2T34, BIN3-IT1,
PYGM, NR0B2

Set: frontal operculum, left
